Organism: Homo sapiens
Source: ChEA3 tissue library, lymphatic
Content: genes co-expressed with the factor in samples of this tissue

Co-expressed genes (299):
NEBL, TBC1D30, FHIP1A, NRXN3, RPGRIP1L, FMO9P, FXYD3, NIPAL1, MAP7, PPM1H, FAM227A, KSR2, BICDL2, GCM1, FAM161A, RP11-64D22.1, MARVELD3, SACK1F, AP006285.1, AP006285.2, DENND4C, RP11-22C11.1, BSN, MAGI3, MYO6,
RAB3B, HS3ST5, MTND1P21, QSER1, TLCD3B, SLC26A2, NRIP3, ZNF70, USP33, SYDE2, NF1, RPL7L1P2, GLB1L2, TDRD5, SCN11A, RPL31P20, WNK3, STPG1, NOS1AP, AMOT, RP11-293B7.1, SPTBN2, MAK, DOCK7, FAT1,
GPSM2, DPYSL5, SLC15A1, SHTN1, CTD-2331H12.8, C1orf210, RP4-673D20.3, PCDHB13, FAAP24, TMEM45B, ZNF667, LRRC8E, EVPL, C6orf163, GOSR1, PMCHL2, RP11-749H20.3, MAGEA5P, CTTNBP2, AC009967.3, UGGT2, LPO, KBTBD12, ZNF347, TRIM45,
H3P16, ZNF214, RP11-617J18.1, SOWAHB, FLVCR1, SLED1, CTB-16J4.1, NUP155, TMC2, TAC3, FAM135B, ZBTB8B, HLCS, FUT9, PCDH11Y, LRRC19, KDF1, AC145141.1, GTF2IP11, ARFGEF3, PBOV1, CCDC40, USP14, ZNF426, CTB-167G5.6,
CFAP74, TBC1D32, GFPT1, ZNF587B, HCAR1, MYO15A, FERMT1, MAST1, TRIM33, SLC44A5, BNIPL, MYT1L, PM20D1, CDS1, ELF5, ISM2, NCMAP, FZD5, PDZD7, CCNB3P1, NME5, CMTM4, KCNH6, CEP126, SPINT1,
ZNF616, TMEM33, SRD5A1, EPCAM, EIF2AK2, RSPH3, FZD3, UNC79, RP11-536C10.26, NIM1K, GRHL1, RP11-203I2.2, SIM1, AC004980.9, RP11-762H8.2, PEX7, NDUFS5P1, KIF1A, SYT12, DNAH3, STK32A, COBL, AC021106.1, SLFNL1, GUSBP3,
PCDHGA4, DNAH11, TBL1XR1, HMGCS1, BNIP3P39, RP11-56H7.2, ZNF766, PRLR, FAXC, CTD-2206N4.4, IPO7P1, ZNF91, MOGAT2, POTEF, AC024067.1, H4C15, HERC2P5, RP11-74M13.4, XIAP, KRT20, IRX4, SHC3, SKP2, LINC03042, GCSAML,
OR8B2, CACNA1B, RPL7P39, RPL3L, WDR88, BRAFP1, CDK19, ZNF676, GRHL3, KLHL35, NRBF2P5, ZIM2, CSMD2, RBBP8NL, ST13P14, CLCC1, DHRS2, SLC7A11, IRGM, UPK1B, INA, CNTNAP5, TOX3, PTPRR, CFAP54,
WDR3, SLC30A2, HERC2P8, POTEI, XPNPEP3, LPAR4, NF1P11, PADI3, RIMS2, SHANK2, REPS1, FAR2P1, ZNF587, SLC11A2, NECTIN4, UBN2, RP1-4G17.5, SLC36A2, PSCA, CIMIP5, NEDD4L, ACE2, RP1-206D15.5, ATP2B3, CTC-325H20.7,
RP11-643A5.1, HOOK1, AC111200.2, ST8SIA5, UPK3A, TMEM17, MAEL, PANX3, OR7E91P, NALF2, AC008132.14, RP3-377O6.2, SLC47A2, TREH, PLCE1, GRIN3A, GRID2IP, CDIN1, ZNF382, DPY19L2P1, CYP27C1, CHRNB4, RALGAPA1P1, GRM8, NUFIP1P1,
MED15P1, SEZ6, SPATA31A7, DLGAP1, RP11-42L13.3, ADGRF4, TYRO3, RP11-42L13.2, FAHD2P1, HYAL6P, VPS13A, GCLM, SPATA46, CAVIN4, ZNF850, NANOGP1, AC091492.2, HTR3B, RP11-389C8.1, ZNF552, PCDHGB6, OTUD3, FSCB, ATG3P1, AL135787.1,
CDH26, ZNF169, POLR3DP1, RP11-557C9.1, DPY19L3, TMEM121B, ANGPT4, ACOX1, PAQR5, RAC1P2, CEP170P1, VPS53, TDRD1, KLF2P4, CD164L2, UNC13C, SLC13A1, VGLL1, AMER2, RP11-138C24.2, AP000705.6, CFAP61, DPP10, ASB11

Transcription factor: SIM2 (SIM bHLH transcription factor 2)
